# Increased Susceptibility To Autoimmune Disorder MP:0005350

Organism: Mus musculus
Source: Enrichr library MGI Mammalian Phenotype Level 4 2024
Set type: genes associated with a phenotype
Resource: http://www.informatics.jax.org/

Genes (21):
Il4, Ccr7, Fas, Ptprc, Bcl2l11, Aire, Trex1, Ecm1, Foxp3, Syt7, Dusp22, Il2, Ash1l, Tusc2, E2f2, Muc19, Cyp19a1, C9orf72, Fen1, Cd274, Hr
